Gene set: arhgap22
Species: Homo sapiens
Database: Harmonizome dataset GeneRIF Biological Term Annotations
Description: Rho GTPase activating protein 22. This gene encodes a member of the GTPase activating protein family which activates a GTPase belonging to the RAS superfamily of small GTP-binding proteins. The encoded protein is insulin-responsive, is dependent on the kinase Akt and requires the Akt-dependent 14-3-3 binding protein which binds sequentially to two serine residues. The result of these interactions is regulation of cell motility. Multiple transcript variants encoding different isoforms have been found for this gene. [provided by RefSeq, Dec 2011] (NCBI Entrez Gene Database, 58504)
Set type: biological term
Association: gene-biological term associations from literature-supported statements describing functions of genes
Measurement: association by literature curation

Genes (3):
- ARHGAP22 (Rho GTPase activating protein 22)
- PLXDC2 (plexin domain containing 2)
- YWHAQ (tyrosine 3-monooxygenase/tryptophan 5-monooxygenase activation protein theta)
